Organism: Drosophila melanogaster
Source: Gene Ontology annotations
Aspect: molecular function
Evidence codes: IPI physical interaction

Genes annotated directly (1):
- NPF: enables, IPI with NPFR PMID:11897397; IPI with NPFR PMID:14555656

GO term: neuropeptide F receptor binding
Binding to a neuropeptide F receptor.
Identifier: GO:0071859
Parent terms: is a neuropeptide receptor binding
